# MLN8054

Organism: Homo sapiens
Source: DSigDB
Evidence: PubChem bioassay activity

Targets (2):
- AURKA (aurora kinase A): 6.5 uM
- STK17B (serine/threonine kinase 17b): 8.1 uM
